Regulator: Tsc22d3 (TSC22 domain family, member 3)
Organism: Mus musculus
Source: RegNetwork

Targets (7):
Dab2, Hoxa6, Hoxb8, Myod1, Tcf3, Tfdp2, Tsc22d3
